Transcription factor: HOXB6 (homeobox B6)
Species: Homo sapiens
Database: ChEA3 tissue library, liver
Content: genes co-expressed with the factor in samples of this tissue

Co-expressed genes (300):
HOXB5, HOXB8, HOXB3, ADGRB2, FOXD1, HOXB7, GJA3, FRMD5, FAM171B, PKM, TMEM35A, PIANP, CHN1, HOXB4, FZD6, FOXF1, EPHB2, ANO4, GLI2, ABCC1, UCHL1, TWIST2, HOXB9, TPM2, TIMP2,
FOXL1, TRHDE, PLCB4, NXPE3, NQO1, EYA4, TUBA1A, FZD2, ULBP3, LRRC17, PFKM, LPAR1, NCS1, SMAD3, GALNT5, TWSG1, TBX2, NALF1, NLGN2, HRH1, BTG4, MARCHF4, PPM1AP1, FAM171A2, FRMD6,
TMEM158, TXNRD1, LGALS1, CACNG7, BDNF, KITLG, DNAI3, ADAM19, CSPG4, ASPH, SIX1, FAT1, RGS20, P2RX6, RP11-598D12.4, BDKRB2, SIX4, LOXL1, CNTNAP1, NES, SHC3, CTHRC1, NTM, KIRREL1, SGCB,
LRRN4CL, GLT8D2, PAMR1, PARVA, SYT11, GDF5, ZNF703, SMIM43, MAP4, RGMB, SEPTIN2, TRIM62, HOXA5, PXDN, TRERF1, TMEM237, CBARP, AC090094.1, ME1, AK5, RP11-73M18.2, CAMK1G, WNT5B, GAS6, TMTC1,
WLS, SMURF2, TMEM52B, GPSM1, CSDC2, PERP, MAP1A, RP11-404P21.8, MRC2, HOXB2, RP11-579D7.8, CEND1, LTBP1, PRDM8, EDIL3, JAG1, SYNC, DKK3, RP11-989E6.13, CORO2B, REEP2, CLIP3, P3H3, ARMC9, SOCS5,
BDKRB1, FJX1, RTL6, DBIL5P, GPR176, CDKN1A, MEIS3, GLIS1, ITGA2, LOXL2, NAT14, CALU, SCARA3, ADAM9, DBN1, SHANK1, AL022397.1, MEIS3P1, LPCAT2, CAVIN1, SEPTIN11, GAL, AFAP1, FMN1, FZD7,
LARP6, APCDD1L, AXL, TBX5, COL1A1, LIMA1, NIBAN2, CD44, FMN2, FHOD1, OXCT1, PRSS12, TMEM184B, C14orf132, CDCP1, LTBP2, CCDC136, PDE5A, AP2B1, TSHZ3, TPBG, CHPF2, CRABP2, GPRIN1, MAMDC2,
ASIC1, CHRM2, PALLD, CKAP4, CACNB3, PEA15, CLPSL2, SLC1A5, FAM131B, UBTD1, SNPH, SFRP1, ARHGAP23, NIPAL3, APOBEC3B, COL6A1, ULBP1, FGF2, PHLDA3, BICD1, RP11-178C3.8, C1orf216, ABL1, GREM1, KIRREL3,
EPHX4, BFSP1, NID2, ALDH1L2, RIN1, COL12A1, SACS, CDH24, TAS2R38, AL034550.1, RAET1G, HOMER3, DNAJC18, PLEKHG4, LUZP1, IQSEC2, EMILIN1, F2R, IFNE, TP53BP1, GNA12, VEGFC, FSTL1, MTCL3, DRAM1,
LIMK1, ANXA5, CTC-281F24.5, COTL1, KCNK2, MDGA1, AC006987.4, DLX2, FLNA, PTK7, LMNA, RASD2, YKT6, PRRT3, TRPA1, SLC6A15, TENM4, INA, AXIN2, NXN, FAP, TRBV5-8, PNMA1, EHD2, TAGLN3,
NETO2, NAV1, AP1S1, COL5A2, IFNL3P1, SCRN1, STXBP1, SYDE1, EFEMP2, MICAL2, C11orf87, TAGLN, CTXN1, EPN2, DDR2, ADAMTS14, SLC35E4, CAMSAP1, HMGA1P1, ZNF469, GDF11, ATP6V0CP3, ACTG2, SVIL, MPP2,
CAVIN3, VOPP1, RPL7AP28, ADAMTSL1, SPRED3, PFN2, CAVIN4, CPT1C, KLF14, RTN4, PCDHGC3, XXYLT1, CCDC85B, POPDC1, RP11-463O9.1, FKTN, IFNWP19, RNF145, HIC1, UACA, PCDH18, MMP14, FKBP10, AC008522.1, EVI5L
